GO term: negative regulation of error-prone translesion synthesis
Species: Nakaseomyces glabratus CBS 138
Database: Gene Ontology annotations
Description: Any process that stops, prevents or reduces the frequency, rate or extent of error-prone translesion synthesis.
Identifier: GO:1904332
Synonyms: down regulation of error-prone translesion synthesis; down regulation of mutagenic PRR; down-regulation of error-prone translesion synthesis; down-regulation of mutagenic PRR; downregulation of error-prone translesion synthesis; downregulation of mutagenic PRR
Parent terms: is a negative regulation of response to stimulus; is a regulation of error-prone translesion synthesis; is a negative regulation of DNA biosynthetic process
Regulates: negatively regulates error-prone translesion synthesis
Aspect: biological process
Evidence codes: IEA electronic annotation

Genes annotated directly (1):
- CAGL0M13783g: acts upstream of or within, IEA
